response to histamine
Homo sapiens, Gene Ontology annotations

Any process that results in a change in state or activity of a cell or an organism (in terms of movement, secretion, enzyme production, gene expression, etc.) as a result of a histamine stimulus. Histamine, the biogenic amine 2-(1H-imidazol-4-yl)ethanamine, is involved in local immune responses as well as regulating physiological function in the gut and acting as a neurotransmitter.

Identifier: GO:0034776
Synonyms: response to histamine stimulus
Parent terms: is a response to nitrogen compound
Child terms with annotated genes: cellular response to histamine (6)
Aspect: biological process
Evidence codes: IDA direct assay

Genes annotated directly (4):
- CRACR2A (calcium release activated channel regulator 2A): involved in, IDA PMID:31092558
- DRD4 (dopamine receptor D4): involved in, IDA PMID:16839358
- DRD2 (dopamine receptor D2): involved in, IDA PMID:16839358
- DRD3 (dopamine receptor D3): involved in, IDA PMID:16839358

Further genes annotated to more specific terms (6):
- HRH1 (histamine receptor H1)
- DIAPH1 (diaphanous related formin 1)
- GABRB2 (gamma-aminobutyric acid type A receptor subunit beta2)
- GABRB3 (gamma-aminobutyric acid type A receptor subunit beta3)
- GABRB1 (gamma-aminobutyric acid type A receptor subunit beta1)
- GABRG2 (gamma-aminobutyric acid type A receptor subunit gamma2)
